Organism: Homo sapiens
Source: Harmonizome dataset COMPARTMENTS Text-mining Protein Localization Evidence Scores 2025
Set type: cellular component
Association: protein-cellular component associations from automated text-mining of biomedical literature
Measurement: association by text-mining

Genes (1000):
MYH14, CDH2, AKT1, GFAP, FN1, CTNNB1, GAPDH, TGFB1, RHOA, CD34, SNAI1, TP53, NPPB, CDC42, TNNT2, IL6, PIK3CA, PIK3CG, PIK3CB, SNAI2, PECAM1, NES, VCL, SRC, ZEB1,
EGF, CASP3, MTOR, AIF1, TNF, VIM, EGFR, IL1B, CD44, MMP9, PTPRC, ENO2, MYC, KIT, CFL2, BCL2, NEFL, SYP, RBFOX3, MAPT, TJP1, INS, CKB, CKM, CKMT2,
CKMT1B, CD68, PXDN, THY1, ERBB2, DES, KRT7, CCND1, STAT3, SOX2, CALM3, TLN1, S100B, MMP2, MAPK3, WAS, CALML3, CALML5, AURKB, CALML6, CALML4, GSK3B, BDNF, TLN2, PRG2,
EZR, CD99, APP, CDK1, PTEN, ITGB1, CALD1, CD4, TWIST1, CD99L2, MSN, ESR1, IFNG, ENG, PLK1, MYOG, KRT8, PTK2, HIF1A, FLNA, CDH5, CD8A, CTTN, POU5F1, JUN,
KRT19, NCAM1, MB, NGF, IL10, RDX, HCLS1, CCL2, WASL, ANXA5, PFN1, SMAD2, DNAH8, OCLN, GSN, KRT5, ZEB2, H3-4, H3-5, H3-7, KRT18, IGF1, NEFH, NANOG, PROM1,
SCIN, PDGFRA, CXCL8, PCNA, MYOD1, AURKA, ACE, GJA1, NT5E, ITGAM, CCNB1, EPCAM, ICAM1, PCNT, PDGFRB, CALB2, PIK3C3, VWA1, ROCK1, CXCL12, CDKN2A, KDR, VWF, BAX, KIF11,
OLIG2, BIRC5, HSP90AA1, DCX, SMAD3, CXCR4, TUBB3, PFN3, PFN4, KRT20, HSP90AB1, PGR, MYL2, NFKB1, SHH, VASP, S100A4, HSPA4, FLNC, FSCN1, IL1A, FGF7, WT1, SOX10, BECN1,
BRAF, CD274, PRKACB, KRT14, PRKACG, FGF10, LIMK1, RABIF, CDK4, APOE, FGF8, COL1A1, STMN1, HDAC6, SLCO6A1, CDK2, FGF4, CDK5, CCN2, GPT, SOX9, FGF9, TLR4, FLNB, FGF5,
MYH6, ALK, FGF17, FGF3, BUB1B, FGF18, CCNL2, PARP1, FGF16, FGF20, MYO5A, FGF6, SNCA, FGF22, DMD, FOS, MDM2, CDC20, VCAM1, CEACAM5, BRCA1, ATM, IL2, RUNX2, CAV1,
PLEK, ILK, UCHL1, TPM1, NTRK1, IL4, HSPB1, MYH9, ANO1, CCNA2, CREB1, CYCS, NEFM, SMAD4, PAX6, MAP1B, BUB1, H2BC21, PLEK2, FGF13, NDC80, BCL2L1, NOTCH1, PTGS2, KLF4,
PLEC, TH, CNTLN, TARDBP, CD24, CENPE, BGLAP, LMNA, DCTN1, RPS6KB1, EDN1, TIMP1, BMP4, FYN, CDPF1, KIF2C, PLK4, RAB11A, SQSTM1, MAP2K1, PPARG, INCENP, CASP9, HSPB3, GATA4,
CTNND1, ERLN, SOD1, TAGLN, ROCK2, ACE2, HSPB2, VTN, HDAC9, LGALS4, MYBPC3, CLDN7, ATG5, SIRT1, YAP1, LMNB1, PRKCA, TGFB2, CENPA, GLI1, PAX8, GAP43, IGF1R, PIK3C2A, CLDN1,
MYO5B, EPB41, ACTG1, SERPINE1, SYN1, RAB5A, NUMA1, ISL1, LOX, CSF2, F3, KIF3A, MAP1LC3B, MYH7, CCNA1, ABL1, LAMP1, GLB1, NPPA, NGFR, ACTA1, DNTT, MMP14, MYO5C, CLIP1,
NKX2-1, ZYX, WNT5A, SLC1A3, JAK2, NPHS1, PVALB, CCL5, MAPRE3, CD163, NTRK2, ANXA2, RHOC, BMP2, EIF2AK3, TGFBR1, CASP8, GLUL, FUS, CHEK1, ACTN4, MMP3, CALB1, CLDN5, IQGAP1,
POTEF, MAPK8, BCAR1, YWHAQ, EWSR1, MYL9, ALDH1A1, GRB2, NF1, SRF, MAPK1, RAC2, WASF2, CD19, CD63, ACTA2, KIF5B, NF2, ACTN1, HMOX1, FGFR1, ESPL1, TGFBR2, PDPN, SLC1A2,
NCK1, ARL13B, WNT3A, IL18, HRAS, TUBA1A, ATG7, FOXO1, TJP2, POSTN, TNFRSF8, MUC1, ERVW-1, CTLA4, IFT88, CDCA8, CD9, TGFB3, TCHP, TUBB2A, MPO, TFRC, PTTG1, CDK6, PPP1R12A,
THBS1, FLT1, TNFSF11, PAX7, TMOD4, TERT, KIF1A, MMP7, BUB3, EZH2, ANLN, E2F1, STAT1, ULK1, CSF3, NEK2, PKM, ACAN, CSF1, ENO1, ABCG2, GDF15, HSPA8, CXCL1, TTR,
SDC1, UTRN, CASP1, IL13, CDKN1B, CNTF, MOG, PSEN1, PTK2B, MYH11, ITGA6, CD86, ARF6, ARHGDIA, VAV1, SASS6, PHC3, ITGB3, TPX2, SMARCB1, MRC1, LATS1, ARHGEF2, BACE1, NFKBIA,
PLG, DYNLL1, SPAST, RHOB, DAG1, IDH1, MYL12B, NTF3, TAC1, ASPM, ACTN2, AXIN1, TUBA4A, ITGA5, NRAS, ALCAM, STAT6, HSPA5, MAP4, SLC2A1, BCL2L11, AXL, FOXM1, COL1A2, KIF4A,
ACTC1, LEP, JAG1, FOXO3, CPAP, MCL1, TLR2, DPYSL2, TEK, FABP3, IFNA1, CCL3, PTCH1, MMUT, CDX2, KLC1, ABCB1, MCAM, RYR2, PTTG2, IGF2, PLAT, SYNPO, FOXP3, HDAC1,
INSR, TPM2, TIAM1, POMC, SPARC, KIF23, MYOCD, FUT4, NEB, MYO7A, DNM2, ITGB2, SYK, BIN1, INA, ERBB3, DNMT1, NFE2L2, ERVFRD-1, LCN2, FCGR3B, SPTAN1, GATA3, NPHS2, RAB8A,
WNT1, CAPZA1, BRCA2, B2M, ERV3-1, TBL1X, DYNC1H1, CST3, COL3A1, ADD1, SST, TGFA, KITLG, GPX3, DKK1, PLAU, EGR1, CKAP5, CD81, COMMD3-BMI1, SERPINA1, CCP110, ANK2, ADD2, BMP7,
CRK, PAX3, LOC124905743, MYCN, ADD3, MYH10, TIMP2, CENPF, TUBA1C, SELE, TUBA1B, ARHGAP35, SEMA3A, CALR, WIPF1, LIF, ANXA1, ACHE, TWIST2, STK11, CD80, MEF2C, CLU, SDHC, GPX2,
ANK3, ATG12, PPARGC1A, GCG, DICER1, CDK5RAP2, TAGLN2, IDO1, CTSS, FASLG, ARPC2, SCARB1, CETN2, CTBP2, DIAPH3, LEF1, CCR2, CAPZA2, SMAD7, LCK, GPX7, DCTN2, PIEZO1, WASF1, FABP7,
HPRT1, RTKN, GPX8, TMOD1, TSC2, ANK1, TRPV1, DVL1, RET, MYB, GPX5, TOP2A, MAG, EMD, RICTOR, PDCD1, ANGPT1, ITGAV, ANPEP, CA9, NEXN, GPX6, CTSB, MYLK, GOLPH3,
NRG1, IFNB1, DCN, FLG2, FGFR2, SCARB2, PTPN11, CTSD, KIF20A, MMP13, CD36, KRT17, FLG, SEPTIN7, CTRL, NDEL1, CSF1R, DOCK1, MYF5, MAPK14, EP300, TUBB4B, MYH2, AFDN, TUBB2B,
KRT10, NEUROD1, HSPG2, CDC25C, HMGA2, TSG101, ARHGAP1, SLC17A7, PINK1, KIFC1, NLRP3, TPM3, CHI3L1, GRIN2B, PNMA3, NIN, EEF1A1, TUB, WEE1, EEA1, KNG1, GABARAPL1, GLI2, TMSB4X, SYNE1,
CCR5, CANX, FMR1, SIRT2, GABARAPL2, LGR5, NTRK3, SCRIB, XIAP, ERBB4, TJP3, TUBB4A, AGRN, PAX2, KIF2A, NUF2, PDGFB, F11R, MARCKS, CASR, ITGB4, PGK1, MAPRE1, CD40, DBN1,
GNAQ, MYD88, RPTOR, DNM1L, ITGA2, LYN, HMGB1, CTSK, NOG, SLC2A4, MACF1, TNNI1, EIF4EBP1, BAIAP2, SUN1, ALDH1L1, SHC1, MYL3, KNL1, EPHA1, RAD51, ESR2, PRKG1, SYN2, ECT2,
CD2AP, DNAH5, CEP290, RACGAP1, P2RY12, CDH11, TUBA8, NHERF1, CD47, ITGAX, H2AC20, AURKC, CX3CR1, RELN, TNFRSF1A, MYLK3, TRPV4, YWHAZ, TUBB6, ITGA2B, CYBB, ASCL1, SERPINE2, L1CAM, GOLGA2,
PRKN, CCL4, CD28, TREM2, POU4F1, TACC3, CEP164, KCNA3, FGF1, CNN1, AKT2, CA4, TMOD3, EPHA2, FGFR3, EPAS1, NDE1, KLC3, NPY, MGMT, KEAP1, NOTCH3, MFN2, SCN5A, TNNT1,
KRT1, MCF2, MITF, RYR1, EIF4E, RAB27A, MYO6, ALPL, NUMBL, H2AX, AXIN2, NOTCH2, MRTFA, RAB6A, SERPINA3, VCP, TAGLN3, NPM1, CTRB1, STAT5A, CDC14A, SNAP25, CEP135, VEGFC, LAMP2,
CD38, GPT2, KIF5A, NECTIN1, NUMB, IRS1, CTRB2, FOXC2, PLCG1, ELAVL3, MARK2, SYN3, BCR, PRL, CFTR, EPS8, TFE3, RB1, GNA12, PODXL, CTNNA1, DSG2, FOXA2, C3, LIN28A,
AKAP9, BICD2, STAT5B, VDAC1, PLP1, EFNB2, SDF4, ADRB2, AMPH, AGO2, GRIA1, ADIPOQ, LDHA, TUBA3D, CCNE1, ANGPT2, GZMB, TUBB, HDAC2, KAT2B, CLDN3, CLDN4, CAPN2, XPO1, TBP,
CEP192, PRKDC, CXCR2, TRPC6, CCNB2, ARF1, TMC6, CCR7, ARPC3, TG, KIF17, FLT4, FBXW7, CX3CL1, NRP1, TBX5, VAV2, RELA, LRRK2, RHOG, TMOD2, RHOT1, MYBPC2, KIF5C, KIF3B,
OFD1, PRKD1, PAK4, ATP4A, SP7, ATP12A, SATB2, SMTN, GAD1, CETN1, SYNM, RPS6KA1, SOD2, BAG3, TPM4, PKP2, BGN, NEDD9, HBEGF, SEPTIN9, EOMES, DYNLT1, JAK1, MSI1, SOX1,
MAP1LC3A, ATF3, CCND2, SYNE2, AMACR, TUBG1, NR3C2, GLI3, TYR, KIF18A, FOXJ1, DPP4, STUB1, NFATC1, GSK3A, TUBAL3, LATS2, ADAM10, TRAF6, NR3C1, TTK, CLASRP, PLAUR, TUBA3E, CAPN1,
ITIH4, CLTC, SMARCA4, CAMK2A, TP53BP1, RASSF1, DISC1, RCC1, ARPC5, MMEL1, ATRX, ARRB1, DAAM1, INF2, DNMT3A, ITPR1, SRY, FURIN, AGER, MISP, IDH2, RND3, ARRB2, IL33, TIMP3,
SPTBN1, STMN2, CYP19A1, SOX17, NKX2-5, PSEN2, SDC4, ZAP70, ARPC1B, ACTR2, CEP152, CASP7, AGTR1, ABI1, TUBB8, STIL, ALPP, DIAPH1, CSK, RALA, HDAC3, ARF3, PPARA, CRYAB, LRP5,
TNNI2, PRKCZ, TLR3, LIMK2, CACNA1C, SOX4, IL5, PALLD, H2BC5, YWHAE, STARD13, KLC4, HMMR, CXCL9, PARK7, ATG3, H2BC12, CDKN3, CEP55, CYP3A4, SOCS3, IL15, EPHB2, MAP7, MKI67

Gene list: Cytoskeleton
Any of the various filamentous elements that form the internal framework of cells, and typically remain after treatment of the cells with mild detergent to remove membrane constituents and soluble components of the cytoplasm. The term embraces intermediate filaments, microfilaments, microtubules, the microtrabecular lattice, and other structures characterized by a polymeric filamentous nature and long-range order within the cell. The various elements of the cytoskeleton not only serve in the maintenance of cellular shape but also have roles in other cellular functions, including cellular movement, cell division, endocytosis, and movement of organelles. (Gene Ontology, GO_0005856)
Link: http://amigo.geneontology.org/amigo/term/GO:0005856
